Gene set: myelodysplasia
Species: Homo sapiens
Database: Harmonizome dataset HPO Gene-Disease Associations
Link: http://compbio.charite.de/hpoweb/showterm?id=HP:0002863
Set type: phenotype
Association: gene-phenotype associations by mapping disease genes to disease phenotypes
Measurement: association by data aggregation

Genes (46):
- TERC (telomerase RNA component)
- BRCA2 (BRCA2 DNA repair associated)
- SF3B1 (splicing factor 3b subunit 1)
- FANCA (FA complementation group A)
- FANCG (FA complementation group G)
- PTPN11 (protein tyrosine phosphatase non-receptor type 11)
- BUB1 (BUB1 mitotic checkpoint serine/threonine kinase)
- FANCL (FA complementation group L)
- BUB1B (BUB1 mitotic checkpoint serine/threonine kinase B)
- THPO (thrombopoietin)
- HAX1 (HCLS1 associated protein X-1)
- SRP72 (signal recognition particle 72)
- CEP57 (centrosomal protein 57)
- TP53 (tumor protein p53)
- CSF3R (colony stimulating factor 3 receptor)
- RUNX1 (RUNX family transcription factor 1)
- RECQL4 (RecQ like helicase 4)
- ATRX (ATRX chromatin remodeler)
- TET2 (tet methylcytosine dioxygenase 2)
- FANCI (FA complementation group I)
- ERCC4 (ERCC excision repair 4, endonuclease catalytic subunit)
- FANCB (FA complementation group B)
- ASXL1 (ASXL transcriptional regulator 1)
- FANCC (FA complementation group C)
- RPS19 (ribosomal protein S19)
- JAK2 (Janus kinase 2)
- FANCE (FA complementation group E)
- FANCD2 (FA complementation group D2)
- RAF1 (Raf-1 proto-oncogene, serine/threonine kinase)
- PALB2 (partner and localizer of BRCA2)
- FANCF (FA complementation group F)
- SH2B3 (SH2B adaptor protein 3)
- RPS14 (ribosomal protein S14)
- GATA2 (GATA binding protein 2)
- FANCM (FA complementation group M)
- BUB3 (BUB3 mitotic checkpoint protein)
- BRIP1 (BRCA1 interacting DNA helicase 1)
- SLX4 (SLX4 structure-specific endonuclease subunit)
- CALR (calreticulin)
- GFI1B (growth factor independent 1B transcriptional repressor)
- MPL (MPL proto-oncogene, thrombopoietin receptor)
- NBEAL2 (neurobeachin like 2)
- DKC1 (dyskerin pseudouridine synthase 1)
- RAD51C (RAD51 paralog C)
- BRAF (B-Raf proto-oncogene, serine/threonine kinase)
- SBDS (SBDS ribosome maturation factor)
